# Polymicrogyria with optic nerve hypoplasia

Organism: Homo sapiens
Source: Orphanet rare diseases and associated genes

Polymicrogyria with optic nerve hypoplasia is a rare genetic syndrome with central nervous system malformations characterized by severe developmental delay, neonatal hypotonia, seizures, optic nerve hypoplasia and distinct central nervous system malformations including extensive bilateral polymicrogyria, dysplastic or absent corpus callosum and malformed brainstem with loss of demarcation of the pontomedullary junction.

Associated genes (1):
- TUBA8 (tubulin alpha 8): disease-causing germline mutation(s), PMID:19896110

Identifier: ORPHA:250972
Parent terms: is a Other syndrome with a central nervous system malformation as a major feature; is a Syndromic optic nerve hypoplasia; is a Multiple congenital anomalies/dysmorphic syndrome-intellectual disability; is a Genetic syndrome with a central nervous system malformation as a major feature; is a Cerebral malformation with epilepsy; is a Genetic multiple congenital anomalies/dysmorphic syndrome-intellectual disability
